# toll-like receptor 3 signaling pathway

Organism: Homo sapiens
Source: Gene Ontology annotations
Aspect: biological process
Evidence codes: IBA biological aspect of ancestor; IDA direct assay; IEA electronic annotation; IMP mutant phenotype; ISS sequence or structural similarity; TAS traceable author statement

The series of molecular signals initiated by a ligand binding to the endolysosomal toll-like receptor 3.

Genes annotated directly (14):
- HAVCR2 (hepatitis A virus cellular receptor 2): involved in, IEA
- IKBKB (inhibitor of nuclear factor kappa B kinase subunit beta): involved in, TAS
- IRF1 (interferon regulatory factor 1): acts upstream of or within, IDA PMID:28970238 | involved in, IEA
- IRF2 (interferon regulatory factor 2): acts upstream of or within, IDA PMID:28970238 | involved in, IEA
- MAP3K7 (mitogen-activated protein kinase kinase kinase 7): involved in, TAS
- OAS1 (2'-5'-oligoadenylate synthetase 1): involved in, IMP (occurs in macrophage; part of defense response to virus) PMID:30078389
- RFTN1 (raftlin, lipid raft linker 1): acts upstream of or within, IMP PMID:21266579
- SCIMP (SLP adaptor and CSK interacting membrane protein): involved in, ISS; IEA
- TICAM1 (TIR domain containing adaptor molecule 1): involved in, IDA PMID:12471095
- TLR3 (toll like receptor 3): acts upstream of or within, IDA PMID:28970238 | involved in, IDA (occurs in intestinal epithelial cell) PMID:17128265; IDA PMID:18172197
- TNF (tumor necrosis factor): involved in, IEA
- TNIP2 (TNFAIP3 interacting protein 2): involved in, ISS; IBA; IEA
- TRAF6 (TNF receptor associated factor 6): involved in, TAS
- UNC93B1 (unc-93B1 regulator of TLR signaling): involved in, IMP PMID:18082565; IBA; IEA

Identifier: GO:0034138
Synonyms: TLR3 signaling pathway; toll-like receptor 3 signalling pathway
Parent terms: is a endolysosomal toll-like receptor signaling pathway
